Organism: Homo sapiens
Source: Enrichr library Rummagene transcription factors
Set type: gene sets mined from supplementary tables of open-access papers
Resource: https://rummagene.com/

Genes (23):
ATP5IF1, BUB1, CD63, CDC25C, CDKN3, CIT, DHRS1, FKBP15, GINS4, GMNN, HAUS1, HMOX1, KDM1B, KIF20A, ME2, MFF, NAGK, RSU1, STIL, TPI1, TSPAN13, TYMS, WIPI1

Set: PMC5989213-41467 2018 4462 MOESM15 ESM.xlsx-10-Supplementary Data 10 MECOM Target Genes Involved In Hematopoietic Stem-Cell Proliferation And Myeloid Differentiation MECOM
Study: PMC5989213
